# hypophosphatasia

Organism: Mus musculus
Source: Alliance of Genome Resources disease annotations
Evidence codes: IEA electronic annotation

A syndrome characterized by disruption of mineralization of bones and teeth that has material basis in mutation in the ALPL gene on chromosome 1p36.12.

Associated genes (4):
- Akp3 (alkaline phosphatase 3, intestine, not Mn requiring): implicated via orthology, IEA based on PHO8 (Sce)
- Alpi (alkaline phosphatase, intestinal): implicated via orthology, IEA based on PHO8 (Sce)
- Alpl (alkaline phosphatase, liver/bone/kidney): implicated via orthology, IEA based on PHO8 (Sce), alpl (Dre); IEA based on ALPL (Hsa)
- Alppl2 (alkaline phosphatase, placental-like 2): implicated via orthology, IEA based on PHO8 (Sce)

Identifier: DOID:14213
Synonyms: deficiency of alkaline phosphatase; hypophosphatasias
Parent terms: is a autosomal genetic disease; is a syndrome; is a metal metabolism disorder
Child terms with annotated genes: adult hypophosphatasia (1); infantile hypophosphatasia (4); childhood hypophosphatasia (1)
